Transcription factor: SOX30 (SRY-box transcription factor 30)
Species: Homo sapiens
Database: ChEA3 tissue library, heart
Content: genes co-expressed with the factor in samples of this tissue

Co-expressed genes (300):
RPL23AP7, HTR2A, AC011043.1, RPS18P9, ULBP2, AC006116.27, RP11-611L7.2, KCTD11, IL12A, CATSPERE, NTF3, TMED7-TICAM2, MFAP3L, CDC42EP3, NPIPB15, AMMECR1L, UBE2Q2, CHSY3, RP11-723O4.3, LARP6, CDK2AP1, AC138969.4, IFNWP19, AC108463.2, CTD-2331H12.8,
MED27, RP11-136C24.3, SCN2A, RNF185, TMEM256-PLSCR3, CTNS, NOMO2, TRIM29, BET1L, WHR1, ARAP2, NME2, KCTD16, KTI12, ERMAP, ZNF699, CLDN14, GJA5, ZNF860, FOXC2, FTH1P23, AC023908.1, JHY, FRMPD3, NOMO1,
HNRNPA1P59, DUX4L50, TMEM229B, FUCA2, IGFBP7, GAS6, AC005943.2, ARHGEF25, RNY4P13, WFIKKN2, FBXO43, MYL9, INCA1, JRKL, ZNF773, RP11-632K20.2, KIF9, TMEM17, ERCC8, IL21R, PLCH2, DLGAP4, CSTA, STARD5, HEBP1,
BEST4, TRIM58, LDHAP4, FOXS1, BNIP1, LSM11, ZSCAN32, INTS12, MED8, EHBP1, MGAT2, CTA-963H5.5, FCGR1BP, ATP10D, TTLL1, LMO7, LSM1, THTPA, EXO5, GPN1, DPH3, ADAM21, CNIH3, CTC-281F24.5, RP11-163E9.2,
PTHLH, NRBP2, SCN9A, ANKRD18EP, ATG101, BDNF, RP11-603B24.2, CENPBD1P, EEF2KMT, NHLRC1, SLC9C2, SERPINB8, RCN1P2, ARL2BP, ELOA, ZFP41, GRAMD2B, HSD17B6, POLR1E, L3HYPDH, AC244489.1, RNF175, RP11-65B7.2, SATB2, SLC50A1,
UCHL3, LL22NC03-80A10.6, SSPN, ZNF578, KRT18P34, SPATA9, PABPC1P4, TRIM39, MTX1, RP11-113D6.10, MMP24OS, SEC22B, ZNF341, MTRF1L, DRAM1, RP11-611O2.3, EIF4BP6, MICA, LMO7DN, RP11-403F21.4, ANKRD13C-DT, TMEM44, IL17B, RUNX2, RP11-453E17.3,
ZNF23, CTTNBP2NL, EOLA2, OR7E38P, ANKRD6, CYP2U1, POLD4, RFX5, FSIP1, ISCA1P1, RMDN2, RP11-231I13.2, POFUT1, ISY1-RAB43, CDK3, ALKBH6, AL589743.1, NUTF2P2, TEX261, MLLT11, RP11-419C5.2, ILK, ZNF433, HSPE1-MOB4, RP11-989E6.13,
SPATA45, TK2, RHOQP1, CTD-2331H12.5, RP11-248C1.3, MEGF6, GLRB, LINC03124, SLC4A2, OGFOD2, CTD-3138B18.4, ADAM12, FAM86C1P, ZNF337, DUXAP9, FTH1P8, XYLT1, OR6E1P, IL6, RAB11FIP5, ZNF174, RFLNA, DOK3, SPDYE12, DNASE1L2,
PODN, SLC25A51, KRT16, TLCD4-RWDD3, RP11-366M4.11, ZNF816, MED18, PCED1B, RSU1, PRPF18, CD27, FAM86EP, HNRNPA1L2, RP11-163O19.8, TMEM128, ZNF404, POMT1, OS9, TMEM178A, LRP12, CENPBD2P, RP11-10K17.3, C1QTNF3-AMACR, SLC25A52, WARS2,
JKAMP, FAM228A, CCPG1, SLC25A1P5, DYRK3, FLG, WASHC2EP, GCSHP5, NBPF3, ZBTB45P2, FAM86HP, TRPV2, SELENON, DUXAP8, ITGBL1, RHEBP1, FAP, ZNF57, FGF14, HTR7P1, CGREF1, FBXW10B, BBS12, MARK2P9, TBC1D2B,
NTNG2, RP1-152L7.5, STX6, RP11-108M9.5, FAM86B3P, GALNT2, FRG1JP, MRPS31P4, SNX16, ZNF137P, KCTD13, NANP, ERICH2, H3-7, ZC3HC1, KCNK15, SLC30A5, DEPDC7, NT5C1B, IFT70B, ABHD16A, C10orf143, CCL26, RAP1GDS1, MYADM,
PRR16, ZMYND10, CH17-13I23.3, CLEC18C, SUV39H1, RP11-115L11.1, PLEK2, SLC9A7, EMC9, GLS, ADAMTSL1, PDPK1, SYNPR, RP1-34B20.4, KDM8, LMOD1, RAET1G, TTC4, NPIPP1, RPLP1P6, HHIPL1, AARSD1, MRPL36, CYP27B1, RP11-274B21.12
